Set: il1rap
Species: Homo sapiens
Database: Harmonizome dataset GeneRIF Biological Term Annotations
Description: interleukin 1 receptor accessory protein. Interleukin 1 induces synthesis of acute phase and proinflammatory proteins during infection, tissue damage, or stress, by forming a complex at the cell membrane with an interleukin 1 receptor and an accessory protein. This gene encodes the interleukin 1 receptor accessory protein. The protein is a necessary part of the interleukin 1 receptor complex which initiates signalling events that result in the activation of interleukin 1-responsive genes. Alternative splicing of this gene results in two transcript variants encoding two different isoforms, one membrane-bound and one soluble. The ratio of soluble to membrane-bound forms increases during acute-phase induction or stress. [provided by RefSeq, Nov 2009] (NCBI Entrez Gene Database, 3556)
Set type: biological term
Association: gene-biological term associations from literature-supported statements describing functions of genes
Measurement: association by literature curation

Genes (6):
FOXO1, IL1RAP, BMI1, IL1B, MARCHF8, MIR328
